Transcription factor: ATF5 (activating transcription factor 5)
Species: Homo sapiens
Database: ChEA3 tissue library, skin
Content: genes co-expressed with the factor in samples of this tissue

Co-expressed genes (300):
AKT1S1, BAX, B4GALT2, ZNF358, WIZ, DDA1, CTDNEP1, ARHGDIA, ZYX, SORBS3, SSBP4, TFE3, ZBTB45, SRM, ELK1, DAP, LMF2, GPR137, SIRT6, C11orf68, TRIP6, C1orf122, DOHH, RBM42, EPN1,
SLC2A4RG, SDF4, GNB2, PPDPF, MYDGF, URM1, TMUB1, MZT2B, KCTD17, SGTA, RAB5C, FAM174C, PRKACA, TRAPPC1, SCAND1, GRINA, TSR3, STX5, PEA15, ST6GALNAC6, ZDHHC1, PSKH1, PCBP4, RELA, SF3B4,
PPP1R14B, MRPL12, MYPOP, SUMO3, ZNF865, FAM89B, NSMF, COPE, SZRD1, HOMER3, BAD, UBE2J2, SCAMP4, MAF1, YKT6, CCDC124, MAPK7, MMP24OS, GFER, CDC42EP1, TCEA2, RRAS, ZNF777, CD151, CAPNS1,
MAP2K2, AP2S1, RPS19BP1, CYB5R3, CCDC106, SCYL1, TMEM184B, KLF16, GSK3A, UBTD1, MAP2K3, TGFB1, RTL8C, FASTK, HSF1, CUEDC1, PLPPR2, TLE5, UBXN6, HM13, GPX1, SLC39A13, MAPKAPK2, ISOC2, TMED9,
TSPAN17, IRAK1, PIP5K1C, ZNF653, RFNG, CCDC85B, ATP5F1D, ABHD16B, PDLIM7, FKBP8, SCAF1, TAX1BP3, GJD3, RIN3, GNA11, RABAC1, NICOL1, RAB11B, SNAPC2, GPAA1, MANBAL, PRR7, PTMS, LRP3, EVI5L,
MLST8, TMEM250, UBALD1, TUSC2, RAB1B, SLC52A2, STUB1, NUBP2, RPL28, GTPBP6, MXRA7, CHMP1A, CDIPT, MGAT4B, CCM2, SHARPIN, BRI3, TSSC4, G6PD, ADISSP, COPRS, MED16, TMEM256-PLSCR3, INO80E, ZNF787,
MRPL4, FNDC4, CHMP4B, TADA3, GNAI2, PNPLA2, PRELID1, PGLS, YDJC, EMD, MLLT1, PDAP1, TRIR, NUCB1, CCNQ, SPNS1, ZNF428, MBOAT7, RAB11FIP5, IMPDH1, SHKBP1, MLF2, MADCAM1, RIC8A, CDC42EP5,
MBD3, ST6GALNAC4, TWF2, PFN1, PRR22, RPS28P7, BCL7B, DRAP1, AP2A1, C11orf24, CHPF, PACS1, SLC25A39, CALM3, DAPK3, INTS15, RPS16, TNIP2, EHD1, CLPTM1, PPP5C, UBE2M, LRRC73, MAPK11, B3GALT6,
TBC1D17, ADRM1, ARAF, SLC39A7, POLR2E, MZT2A, MPG, PEX10, TMEM115, RIPOR1, SHISA5, CRYBA2, MED25, P4HB, RAB5IF, TAF6, CANT1, ZNF579, PIK3R2, NME4, RAB35, TRAF7, CAPZB, GET3, LY6E,
NDUFAF8, FPGS, CDK16, CAVIN3, CAMTA2, TMEM129, CRTC2, SDF2L1, PRR5, AKR7A2, RPS10-NUDT3, NCLN, RNF126, LRFN4, TSPAN4, FAAP20, NUDT18, ATAD3A, TAF10, JOSD2, PIN1, ARFIP2, DGKZ, ZNF837, TP53I3,
RANBP3, MON1A, FDX2, RPS6KA4, PHLDA3, GNA12, SYDE1, ERGIC1, PGAP6, SF3A2, ATP6V0C, MAPK3, VEGFB, CHCHD10, LRFN3, PRAF2, STK16, EFEMP2, JMJD8, CSNK1G2, MPDU1, TRMT61A, ENTREP3, TNFRSF12A, IKBKG,
RELL2, LOXL1, TSEN34, RALY, ABHD8, SLC25A6, BTBD2, MGAT1, BET1L, BMP1, ZNRD2, ADAT3, SHISA4, SDHAF1, SELENON, TESK1, MYL9, RAB34, ZNF524, SSNA1, PTPA, DMPK, ZDHHC16, ABCB8, C19orf47
